Organism: Homo sapiens
Source: Gene Ontology annotations
Aspect: biological process
Evidence codes: IEA electronic annotation

Genes annotated directly (1):
- ACAT1 (acetyl-CoA acetyltransferase 1): involved in, IEA

Further genes annotated to more specific terms (1):
AQP1

GO term: metanephric proximal convoluted tubule development
The process whose specific outcome is the progression of the metanephric proximal convoluted tubule over time, from its formation to the mature structure. The metanephric proximal convoluted tubule is the most proximal portion of the metanephric proximal tubule and extends from the metanephric glomerular capsule to the metanephric proximal straight tubule.
Identifier: GO:0072229
Parent terms: is a proximal convoluted tubule development; is a metanephric nephron tubule development; part of metanephric proximal tubule development
Child terms with annotated genes: metanephric proximal convoluted tubule segment 2 development (1)
